iModulon: Cellulose iModulon
Species: Escherichia coli K-12 MG1655
Database: iModulonDB, dataset modulome
Function: Cellulose biosynthesis; biofilm formation; membrane/periplasmic proteins
Category: Extracellular Structures
Method: independent component analysis of an RNA expression compendium
Expression variance explained: 0.47%

Member genes:
- mokC (b0018): regulatory protein MokC [Function unknown]
- yagU (b0287): inner membrane protein that contributes to acid resistance [Function unknown]
- pdeL (b0315): DNA-binding transcriptional activator/c-di-GMP phosphodiesterase PdeL [Transcription]
- yahD (b0318): ankyrin repeat-containing protein YahD [Function unknown]
- yahO (b0329): DUF1471 domain-containing protein YahO [Function unknown]
- iraP (b0382): anti-adaptor protein for sigma(S) stabilization [Translation, ribosomal structure and biogenesis]
- phoA (b0383): alkaline phosphatase [Inorganic ion transport and metabolism]
- ykiA (b0392): DUF2773 domain-containing protein YkiA [Function unknown]
- maa (b0459): maltose O-acetyltransferase [Function unknown]
- hha (b0460): hemolysin expression modulating protein [Transcription]
- fetA (b0490): putative iron ABC exporter ATP-binding subunit FetA [Inorganic ion transport and metabolism]
- fetB (b0491): putative iron ABC exporter membrane subunit FetB [Function unknown]
- ybjL (b0847): putative transport protein YbjL [Inorganic ion transport and metabolism]
- aqpZ (b0875): water channel AqpZ [Carbohydrate transport and metabolism]
- ycaN (b0900): putative LysR-type transcriptional regulator YcaN [Transcription]
- ycaK (b0901): putative NAD(P)H-dependent oxidoreductase YcaK [Function unknown]
- zapC (b0946): cell division protein ZapC [Cell cycle control, cell division, chromosome partitioning]
- ymdA (b1044): uncharacterized protein YmdA
- yceI (b1056): protein YceI [Function unknown]
- yceJ (b1057): putative cytochrome b561 [Energy production and conversion]
- bssS (b1060): regulator of biofilm formation [Function unknown]
- bluR (b1162): DNA-binding transcriptional repressor BluR [Transcription]
- bluF (b1163): blue light-responsive regulator of BluR [Signal transduction mechanisms]
- ycgJ (b1177): PF05666 family protein YcgJ [Function unknown]
- chaA (b1216): Na(+)/K(+):H(+) antiporter ChaA [Inorganic ion transport and metabolism]
- tdk (b1238): thymidine/deoxyuridine kinase [Nucleotide transport and metabolism]
- kch (b1250): K(+) channel Kch [Inorganic ion transport and metabolism]
- pinR (b1374): Rac prophage; putative site-specific recombinase [Replication, recombination and repair]
- ydcL (b1431): DUF3313 domain-containing lipoprotein YdcL [Cell wall/membrane/envelope biogenesis]
- dosC (b1490): diguanylate cyclase DosC [Signal transduction mechanisms]
- cnu (b1625): H-NS- and StpA-binding protein [Transcription]
- ydiP (b1696): putative DNA-binding transcriptional regulator YdiP [Transcription]
- ppsA (b1702): phosphoenolpyruvate synthetase [Carbohydrate transport and metabolism]
- ppsR (b1703): posphoenolpyruvate synthetase regulatory protein [Nucleotide transport and metabolism]
- ydiV (b1707): anti-FlhDC factor [Transcription]
- yecF (b1915): DUF2594 domain-containing protein YecF [Function unknown]
- hprS (b1968): sensory histidine kinase HprS [Signal transduction mechanisms]
- hprR (b1969): DNA-binding transcriptional dual regulator HprR [Transcription]
- mepS (b2175): peptidoglycan DD-endopeptidase/peptidoglycan LD-carboxypeptidase [Cell wall/membrane/envelope biogenesis]
- yffB (b2471): putative reductase YffB [Inorganic ion transport and metabolism]
- yfiR (b2603): DUF4154 domain-containing protein YfiR [Function unknown]
- dgcN (b2604): diguanylate cyclase DgcN [Signal transduction mechanisms]
- yfiB (b2605): lipoprotein YfiB [Cell wall/membrane/envelope biogenesis]
- iap (b2753): alkaline phosphatase isozyme conversion protein [Function unknown]
- casE (b2756): pre-CRISPR RNA endonuclease [Translation, ribosomal structure and biogenesis]
- yhcF (b3219): DUF1120 domain-containing protein YhcF [Cell motility]
- yhjB (b3520): putative DNA-binding transcriptional regulator YhjB [Transcription]
- bcsQ (b3534): cellulose biosynthesis protein [Cell cycle control, cell division, chromosome partitioning]
- yhjR (b3535): PF10945 family protein YhjR [Function unknown]
- bcsE (b3536): c-di-GMP-binding protein BcsE [Function unknown]
- bcsF (b3537): putative cellulose biosynthesis protein BcsF [Function unknown]
- bcsG (b3538): cellulose phosphoethanolamine transferase [Function unknown]
- wecH (b3561): O-acetyltransferase WecH [Function unknown]
- yiaA (b3562): conserved inner membrane protein YiaA [Function unknown]
- pyrE (b3642): orotate phosphoribosyltransferase [Nucleotide transport and metabolism]
- nlpA (b3661): lipoprotein-28 [Cell wall/membrane/envelope biogenesis]
- yihG (b3862): putative acyltransferase YihG [Lipid transport and metabolism]
- yiiS (b3922): DUF406 domain-containing protein YiiS [Function unknown]
- uspD (b3923): universal stress protein D [Signal transduction mechanisms]
- adiY (b4116): DNA-binding transcriptional activator AdiY [Transcription]
- cadC (b4133): DNA-binding transcriptional activator CadC [Transcription]
- yjeJ (b4145): protein YjeJ [Function unknown]
- yjiT (b4342): putative uncharacterized protein YjiT [Cell cycle control, cell division, chromosome partitioning]
- gnsA (b4517): putative phosphatidylethanolamine synthesis regulator GnsA [Function unknown]
- yciX (b4523): uncharacterized protein YciX
- yicS (b4555): uncharacterized protein YicS
- yjhZ (b4657): KpLE2 phage-like element; putative acetyltransferase YjhZ [Translation, ribosomal structure and biogenesis]
- ymiB (b4672): putative protein YmiB
